Structure: rhombic lip
Species: Mus musculus
Database: Alliance of Genome Resources curated wild-type expression
Identifier: EMAPA:36672
Parent terms: part of metencephalon alar plate
Child terms with annotated genes: upper rhombic lip (7); lower rhombic lip (5)
Aspect: anatomical structure

Genes expressed here (64):
- Hes1 (hes family bHLH transcription factor 1): (TS19, RNA in situ) PMID:20547764; (TS20, RNA in situ) PMID:20547764; 2 more
- Snca (synuclein, alpha): (TS19, immunohistochemistry) PMID:19885730; (TS20, immunohistochemistry) PMID:19885730
- Mmp9 (matrix metallopeptidase 9): (TS23, RNA in situ) PMID:7493406
- Brpf1 (bromodomain and PHD finger containing, 1): (TS21, knock-in reporter) PMID:24646517; (TS19, knock-in reporter) PMID:24646517
- Mki67 (antigen identified by monoclonal antibody Ki 67): (TS22, immunohistochemistry) PMID:22095825; (TS24, immunohistochemistry) PMID:22095825; 1 more
- Elmo1 (engulfment and cell motility 1): (TS25, RNA in situ) PMID:31521773
- Atf5 (activating transcription factor 5): (TS25, immunohistochemistry) PMID:22095825; (TS24, immunohistochemistry) PMID:22095825; 1 more
- Nr2f6 (nuclear receptor subfamily 2, group F, member 6): (TS22, RNA in situ) PMID:16679559
- Dll3 (delta like canonical Notch ligand 3): (TS22, RT-PCR) PMID:14757642
- Rhoa (ras homolog family member A): (TS18, western) PMID:15151987; (TS20, western) PMID:15151987
- Boc (BOC cell adhesion associated, oncogene regulated): (TS22, immunohistochemistry) PMID:34767969
- Mycn (Mycn proto-oncogene, bHLH transcription factor): (TS22, RNA in situ) PMID:21448975
- Gas1 (growth arrest specific 1): (TS22, immunohistochemistry) PMID:34767969
- Farp2 (FERM, RhoGEF and pleckstrin domain protein 2): (TS22, RNA in situ) PMID:12935915
- Sema4f (sema domain, immunoglobulin domain (Ig), TM domain, and short cytoplasmic domain): (TS26, RNA in situ) PMID:21945643; (TS22, RNA in situ) PMID:21945643
- Dll1 (delta like canonical Notch ligand 1): (TS22, RT-PCR) PMID:14757642
- Chd2 (chromodomain helicase DNA binding protein 2): (TS22, RNA in situ) PMID:30277262
- Wls (wntless WNT ligand secretion mediator): (TS23, knock-in reporter) PMID:25209290; (TS21, immunohistochemistry) PMID:25209290; 6 more
- Atoh1 (atonal bHLH transcription factor 1): (TS24, knock-in reporter) PMID:16202707; (TS24, knock-in reporter) PMID:14757642; 16 more
- Fabp7 (fatty acid binding protein 7, brain): (TS22, immunohistochemistry) PMID:28674667
- Id2 (inhibitor of DNA binding 2): (TS20, RNA in situ) PMID:7637581
- Rock2 (Rho-associated coiled-coil containing protein kinase 2): (TS20, western) PMID:15151987; (TS18, western) PMID:15151987
- Zfp423 (zinc finger protein 423): (TS20, RNA in situ) PMID:20547764; (TS19, RNA in situ) PMID:20547764
- Notch4 (notch 4): (TS22, RT-PCR) PMID:14757642
- Barhl1 (BarH like homeobox 1): (TS18, RNA in situ) PMID:16384683; (TS19, RNA in situ) PMID:16307728
- Notch3 (notch 3): (TS22, RT-PCR) PMID:14757642
- Cdc42 (cell division cycle 42): (TS18, western) PMID:15151987; (TS20, western) PMID:15151987
- Jag1 (jagged 1): (TS22, RT-PCR) PMID:14757642
- Mllt11 (myeloid/lymphoid or mixed-lineage leukemia; translocated to, 11): (TS26, knock-in reporter) PMID:38509451; (TS24, knock-in reporter) PMID:38509451; 1 more
- Elmo3 (engulfment and cell motility 3): (TS25, RNA in situ) PMID:31521773
- Zic1 (zinc finger protein of the cerebellum 1): (TS24, RNA in situ) PMID:11756505
- Zic2 (zinc finger protein of the cerebellum 2): (TS24, RNA in situ) PMID:11756505
- Pdgfc (platelet-derived growth factor, C polypeptide): (TS22, knock-in reporter) PMID:35876806
- Cul5 (cullin 5): (TS24, knock-in reporter) PMID:30269386; (TS19, knock-in reporter) PMID:30269386; 1 more
- Eomes (eomesodermin): (TS26, immunohistochemistry) PMID:20498066; (TS26, immunohistochemistry) PMID:25209290
- Lmx1a (LIM homeobox transcription factor 1 alpha): (TS24, immunohistochemistry) PMID:20498066; (TS20, immunohistochemistry) PMID:20498066; 3 more
- Etv5 (ets variant 5): (TS20, RNA in situ) PMID:19544582
- Dll4 (delta like canonical Notch ligand 4): (TS22, RT-PCR) PMID:14757642
- Panx1 (pannexin 1): (TS19, RNA in situ) PMID:26453396
- Serpine2 (serine (or cysteine) peptidase inhibitor, clade E, member 2): (TS22, RNA in situ) PMID:8306878; (TS21, RNA in situ) PMID:8306878
- Rock1 (Rho-associated coiled-coil containing protein kinase 1): (TS18, western) PMID:15151987; (TS20, western) PMID:15151987
- Fgf15 (fibroblast growth factor 15): (TS22, RNA in situ) PMID:16679559
- Sema6c (sema domain, transmembrane domain (TM), and cytoplasmic domain, (semaphorin) 6C): (TS26, RNA in situ) PMID:17029982; (TS22, RNA in situ) PMID:17029982
- Chd7 (chromodomain helicase DNA binding protein 7): (TS22, RNA in situ) PMID:30277262
- Elmo2 (engulfment and cell motility 2): (TS25, RNA in situ) PMID:31521773
- Rac1 (Rac family small GTPase 1): (TS20, western) PMID:15151987; (TS18, western) PMID:15151987
- Notch2 (notch 2): (TS22, RT-PCR) PMID:14757642
- Hes5 (hes family bHLH transcription factor 5): (TS22, RT-PCR) PMID:14757642; (TS18, RNA in situ) PMID:20547764; 2 more
- Robo3 (roundabout guidance receptor 3): (TS20, RNA in situ) PMID:30697732
- Chd8 (chromodomain helicase DNA binding protein 8): (TS22, RNA in situ) PMID:30277262; (TS20, RNA in situ) PMID:30277262
- Pax6 (paired box 6): (TS26, immunohistochemistry) PMID:25209290; (TS21, immunohistochemistry) PMID:35935334
- Cntn2 (contactin 2): (TS21, RNA in situ) PMID:12182881
- Mmp17 (matrix metallopeptidase 17): (TS20, knock-in reporter) PMID:28926609
- Zscan21 (zinc finger and SCAN domain containing 21): (TS22, RT-PCR) PMID:14757642
- Otx2 (orthodenticle homeobox 2): (TS19, RNA in situ) PMID:15759271
- Ctnnd2 (catenin delta 2): (TS20, RNA in situ) PMID:10753311
- Jag2 (jagged 2): (TS22, RT-PCR) PMID:14757642
- Sem1 (SEM1, 26S proteasome complex subunit): (TS22, RNA in situ) PMID:16679559
- Cntnap2 (contactin associated protein-like 2): (TS22, RNA in situ) PMID:28610618
- Draxin (dorsal inhibitory axon guidance protein): (TS21, RNA in situ) PMID:24832731; (TS19, RNA in situ) PMID:24832731
- Cux2 (cut-like homeobox 2): (TS21, RNA in situ) PMID:27198720; (TS20, RNA in situ) PMID:27198720; 2 more
- Etv4 (ets variant 4): (TS20, RNA in situ) PMID:19544582
- Tcf12 (transcription factor 12): (TS24, RNA in situ) PMID:10548422; (TS22, RNA in situ) PMID:10548422; 1 more
- Notch1 (notch 1): (TS22, RT-PCR) PMID:14757642

Further genes annotated to more specific terms (4):
Pcna, Fkbp3, Yap1, Mirlet7d
